# GPD2

Organism: Homo sapiens
Source: miEAA, miRTarBase mature

microRNAs (6):
hsa-miR-1-3p, hsa-miR-206, hsa-miR-30a-5p, hsa-miR-877-3p, hsa-miR-335-5p, hsa-miR-21-5p
